Photophobia
Rattus norvegicus, Rat Genome Database disease ontology annotations

Abnormal sensitivity to light. This may occur as a manifestation of EYE DISEASES; MIGRAINE; SUBARACHNOID HEMORRHAGE; MENINGITIS; and other disorders. Photophobia may also occur in association with DEPRESSION and other MENTAL DISORDERS.

Identifier: DOID:9003137
Synonyms: Light Sensitivity; Photophobias
Parent terms: is a Vision Disorders
Child terms with annotated genes: IFAP Syndrome (3)
Evidence codes: ISO sequence orthology

Genes annotated directly (19):
- Cyp4v3 (cytochrome P450, family 4, subfamily v, polypeptide 3): ISO from ClinVar PMID:28492532
- Cacna1c (calcium voltage-gated channel subunit alpha1 C): ISO from ClinVar PMID:25741868
- Mc1r (melanocortin 1 receptor): ISO from ClinVar PMID:25741868
- Srebf2 (sterol regulatory element binding transcription factor 2): ISO from ClinVar
- Best1 (bestrophin 1): ISO from ClinVar PMID:10737974
- Cnga3 (cyclic nucleotide gated channel subunit alpha 3): ISO from ClinVar PMID:11536077
- Atf6 (activating transcription factor 6): ISO from CTD PMID:26029869
- Adcy5 (adenylate cyclase 5): ISO from ClinVar PMID:11310626
- Tacstd2 (tumor-associated calcium signal transducer 2): ISO from ClinVar PMID:17167402
- Crebbp (CREB binding lysine acetyltransferase): ISO from ClinVar PMID:25741868
- Oca2 (OCA2 melanosomal transmembrane protein): ISO from ClinVar PMID:23010199
- Srcap (Snf2-related CREBBP activator protein): ISO from ClinVar
- Kmt2a (lysine methyltransferase 2A): ISO from ClinVar
- Morc2 (MORC family CW-type zinc finger 2): ISO from ClinVar PMID:25741868
- Nhs (NHS actin remodeling regulator): ISO from ClinVar PMID:14564667
- Alms1 (ALMS1, centrosome and basal body associated protein): ISO from ClinVar PMID:17594715
- Fbn1 (fibrillin 1): ISO from ClinVar PMID:17657824
- Cyp1b1 (cytochrome P450, family 1, subfamily b, polypeptide 1): ISO from ClinVar PMID:17164573
- Pus7 (pseudouridine synthase 7): ISO from ClinVar PMID:25741868

Further genes annotated to more specific terms (3):
Gjb2, Mbtps2, Srebf1
